Transcription factor: WRKY33 (AT2G38470)
Organism: Arabidopsis thaliana
Source: AGRIS AtRegNet (part 2 of 2)

DAP-seq targets, PMID 27203113, continued:
AT4G16355, AT4G16380, AT4G16400, AT4G16500, AT4G16530, AT4G16630, AT4G16650, AT4G16670, AT4G16810, AT4G16840, AT4G16870, AT4G17215, AT4G17440, AT4G17580, AT4G17590, AT4G17690, AT4G17915, AT4G18000, AT4G18060, AT4G18180, AT4G18205, AT4G18340, AT4G18660, AT4G18815, AT4G18900,
AT4G18940, AT4G19160, AT4G19220, AT4G19239, AT4G19340, AT4G19360, AT4G19370, AT4G19460, AT4G19520, AT4G19930, AT4G19970, AT4G20000, AT4G20006, AT4G20080, AT4G20250, AT4G20470, AT4G20730, AT4G20770, AT4G20880, AT4G20920, AT4G20930, AT4G21213, AT4G21650, AT4G21700, AT4G21865,
AT4G21902, AT4G21950, AT4G22020, AT4G22030, AT4G22170, AT4G22190, AT4G22470, AT4G22530, AT4G22580, AT4G22620, AT4G22640, AT4G22810, AT4G22840, AT4G22960, AT4G22990, AT4G23090, AT4G23215, AT4G23364, AT4G23470, AT4G23610, AT4G23720, AT4G23730, AT4G23740, AT4G23760, AT4G23970,
AT4G24050, AT4G24060, AT4G24090, AT4G24130, AT4G24160, AT4G24175, AT4G24265, AT4G24290, AT4G24310, AT4G24320, AT4G24710, AT4G24780, AT4G24920, AT4G24970, AT4G25020, AT4G25030, AT4G25160, AT4G25170, AT4G25400, AT4G25670, AT4G25672, AT4G25692, AT4G26190, AT4G26210, AT4G26255,
AT4G26380, AT4G26480, AT4G26830, AT4G26940, AT4G27120, AT4G27220, AT4G27250, AT4G27270, AT4G27450, AT4G27620, AT4G27640, AT4G27657, AT4G27660, AT4G27810, AT4G27840, AT4G27852, AT4G28030, AT4G28080, AT4G28088, AT4G28160, AT4G28170, AT4G28340, AT4G28350, AT4G28360, AT4G28703,
AT4G28706, AT4G28900, AT4G29090, AT4G29260, AT4G29270, AT4G29750, AT4G29780, AT4G30030, AT4G30060, AT4G30350, AT4G30380, AT4G30410, AT4G30640, AT4G30780, AT4G30910, AT4G31210, AT4G31230, AT4G31310, AT4G31430, AT4G31460, AT4G31660, AT4G31985, AT4G32000, AT4G32105, AT4G32140,
AT4G32350, AT4G32360, AT4G32375, AT4G32390, AT4G32440, AT4G32460, AT4G32560, AT4G32630, AT4G32640, AT4G32700, AT4G32870, AT4G32924, AT4G32970, AT4G33040, AT4G33080, AT4G33140, AT4G33400, AT4G33565, AT4G33620, AT4G33760, AT4G33830, AT4G33870, AT4G33910, AT4G33920, AT4G33985,
AT4G34150, AT4G34170, AT4G34180, AT4G34400, AT4G34420, AT4G34550, AT4G34588, AT4G34880, AT4G34950, AT4G35070, AT4G35110, AT4G35240, AT4G35670, AT4G35985, AT4G36230, AT4G36370, AT4G36430, AT4G36500, AT4G36660, AT4G36700, AT4G36945, AT4G36960, AT4G37022, AT4G37180, AT4G37250,
AT4G37483, AT4G37520, AT4G37550, AT4G37560, AT4G37620, AT4G37710, AT4G37900, AT4G38030, AT4G38480, AT4G38540, AT4G38550, AT4G38650, AT4G39060, AT4G39230, AT4G39270, AT4G39280, AT4G39420, AT4G39560, AT4G39580, AT4G39780, AT4G39830, AT4G39840, AT4G39900, AT4G39952, AT4G40020,
AT4G40050, AT4G40070, AT5G01130, AT5G01200, AT5G01210, AT5G01350, AT5G01670, AT5G01732, AT5G01734, AT5G01760, AT5G02021, AT5G02230, AT5G02670, AT5G02910, AT5G02920, AT5G02930, AT5G03360, AT5G03370, AT5G03377, AT5G03390, AT5G03435, AT5G03490, AT5G03580, AT5G03640, AT5G03700,
AT5G03795, AT5G04690, AT5G04730, AT5G04760, AT5G04840, AT5G04920, AT5G04970, AT5G05010, AT5G05060, AT5G05090, AT5G05140, AT5G05190, AT5G05330, AT5G05350, AT5G05570, AT5G05598, AT5G06125, AT5G06330, AT5G06370, AT5G06480, AT5G06520, AT5G06560, AT5G06660, AT5G06700, AT5G06740,
AT5G06750, AT5G06990, AT5G07140, AT5G07150, AT5G07170, AT5G07310, AT5G07315, AT5G07322, AT5G07360, AT5G07710, AT5G07910, AT5G07980, AT5G08180, AT5G08240, AT5G08310, AT5G08390, AT5G08460, AT5G08540, AT5G08650, AT5G08670, AT5G08680, AT5G08690, AT5G09290, AT5G09460, AT5G09461,
AT5G09462, AT5G09463, AT5G09670, AT5G09672, AT5G09876, AT5G09880, AT5G10110, AT5G10150, AT5G10190, AT5G10410, AT5G10605, AT5G10695, AT5G10760, AT5G10890, AT5G10920, AT5G11010, AT5G11090, AT5G11130, AT5G11140, AT5G11220, AT5G11250, AT5G11325, AT5G11500, AT5G11850, AT5G11970,
AT5G12060, AT5G12220, AT5G12300, AT5G12340, AT5G12850, AT5G12960, AT5G13030, AT5G13250, AT5G13590, AT5G13600, AT5G13890, AT5G13900, AT5G13917, AT5G13950, AT5G14020, AT5G14140, AT5G14210, AT5G14330, AT5G14520, AT5G14700, AT5G14710, AT5G14860, AT5G14940, AT5G14980, AT5G15260,
AT5G15270, AT5G15740, AT5G15870, AT5G16110, AT5G16170, AT5G16280, AT5G16800, AT5G16870, AT5G16900, AT5G17340, AT5G17500, AT5G17680, AT5G17960, AT5G18210, AT5G18310, AT5G18360, AT5G18370, AT5G18460, AT5G18490, AT5G18500, AT5G18610, AT5G18840, AT5G19050, AT5G19090, AT5G19230,
AT5G19290, AT5G19300, AT5G19350, AT5G19700, AT5G19880, AT5G20060, AT5G20165, AT5G20820, AT5G20852, AT5G21050, AT5G21090, AT5G21110, AT5G21940, AT5G21950, AT5G22050, AT5G22270, AT5G22390, AT5G22690, AT5G22700, AT5G22780, AT5G22870, AT5G23100, AT5G23430, AT5G23460, AT5G23510,
AT5G23520, AT5G23610, AT5G23700, AT5G23760, AT5G23850, AT5G23989, AT5G24040, AT5G24070, AT5G24080, AT5G24220, AT5G24230, AT5G24250, AT5G24260, AT5G24430, AT5G24580, AT5G24610, AT5G24620, AT5G24680, AT5G24690, AT5G24735, AT5G24940, AT5G25050, AT5G25070, AT5G25100, AT5G25170,
AT5G25260, AT5G25270, AT5G25280, AT5G25320, AT5G25415, AT5G25422, AT5G25440, AT5G25451, AT5G25754, AT5G25800, AT5G25820, AT5G25920, AT5G25930, AT5G26050, AT5G26130, AT5G26700, AT5G27095, AT5G27220, AT5G27238, AT5G27490, AT5G27700, AT5G27705, AT5G27750, AT5G27760, AT5G27771,
AT5G27900, AT5G27925, AT5G27980, AT5G28253, AT5G28285, AT5G28288, AT5G28310, AT5G28491, AT5G28515, AT5G28570, AT5G28580, AT5G28600, AT5G28630, AT5G28660, AT5G28823, AT5G28830, AT5G28894, AT5G28927, AT5G29024, AT5G29060, AT5G29210, AT5G29550, AT5G29613, AT5G29635, AT5G30380,
AT5G31804, AT5G32450, AT5G32520, AT5G32619, AT5G32628, AT5G32702, AT5G32925, AT5G33070, AT5G33230, AT5G33260, AT5G34854, AT5G34864, AT5G34868, AT5G35118, AT5G35207, AT5G35339, AT5G35370, AT5G35460, AT5G35540, AT5G35560, AT5G35601, AT5G35631, AT5G35753, AT5G35760, AT5G35810,
AT5G35860, AT5G35950, AT5G35960, AT5G36010, AT5G36090, AT5G36240, AT5G36260, AT5G36297, AT5G36903, AT5G36925, AT5G36930, AT5G36980, AT5G37017, AT5G37072, AT5G37130, AT5G37210, AT5G37240, AT5G37250, AT5G37270, AT5G37442, AT5G37474, AT5G37476, AT5G37478, AT5G37480, AT5G37490,
AT5G37540, AT5G37610, AT5G37750, AT5G37790, AT5G38010, AT5G38020, AT5G38130, AT5G38160, AT5G38210, AT5G38212, AT5G38220, AT5G38250, AT5G38270, AT5G38310, AT5G38340, AT5G38440, AT5G38710, AT5G38900, AT5G38990, AT5G39000, AT5G39020, AT5G39090, AT5G39390, AT5G39430, AT5G39581,
AT5G39670, AT5G39770, AT5G39850, AT5G39995, AT5G40510, AT5G40540, AT5G40590, AT5G40680, AT5G40690, AT5G40720, AT5G40860, AT5G40981, AT5G41100, AT5G41140, AT5G41170, AT5G41310, AT5G41380, AT5G41420, AT5G41612, AT5G41660, AT5G41810, AT5G41835, AT5G42010, AT5G42050, AT5G42220,
AT5G42250, AT5G42330, AT5G42420, AT5G42440, AT5G42700, AT5G42830, AT5G42960, AT5G43030, AT5G43066, AT5G43211, AT5G43240, AT5G43410, AT5G43420, AT5G43550, AT5G43770, AT5G43910, AT5G43960, AT5G44050, AT5G44065, AT5G44090, AT5G44150, AT5G44220, AT5G44330, AT5G44380, AT5G44530,
AT5G44550, AT5G44568, AT5G44575, AT5G44585, AT5G44590, AT5G44910, AT5G44920, AT5G44990, AT5G45000, AT5G45220, AT5G45240, AT5G45280, AT5G45510, AT5G45590, AT5G45660, AT5G45960, AT5G46013, AT5G46070, AT5G46080, AT5G46195, AT5G46260, AT5G46295, AT5G46325, AT5G46510, AT5G46720,
AT5G46871, AT5G46890, AT5G46900, AT5G46910, AT5G46915, AT5G46950, AT5G46960, AT5G47020, AT5G47070, AT5G47150, AT5G47225, AT5G47250, AT5G47420, AT5G47700, AT5G47710, AT5G47730, AT5G47740, AT5G48140, AT5G48175, AT5G48420, AT5G48440, AT5G48540, AT5G48560, AT5G48605, AT5G48650,
AT5G48657, AT5G48680, AT5G48730, AT5G48900, AT5G48960, AT5G49110, AT5G49170, AT5G49525, AT5G49560, AT5G49665, AT5G49680, AT5G49770, AT5G49780, AT5G50030, AT5G50140, AT5G50740, AT5G50805, AT5G50860, AT5G51160, AT5G51180, AT5G51270, AT5G51310, AT5G51340, AT5G51380, AT5G51400,
AT5G51490, AT5G51590, AT5G51620, AT5G51730, AT5G51780, AT5G51795, AT5G51800, AT5G51812, AT5G52030, AT5G52380, AT5G52410, AT5G52530, AT5G52800, AT5G52810, AT5G52840, AT5G52850, AT5G52970, AT5G53030, AT5G53050, AT5G53070, AT5G53110, AT5G53135, AT5G53486, AT5G53592, AT5G53830,
AT5G54062, AT5G54148, AT5G54170, AT5G54370, AT5G54400, AT5G54460, AT5G54480, AT5G54720, AT5G54780, AT5G54850, AT5G54860, AT5G54870, AT5G55040, AT5G55056, AT5G55100, AT5G55132, AT5G55180, AT5G55350, AT5G55460, AT5G55510, AT5G55530, AT5G55560, AT5G55610, AT5G55830, AT5G56260,
AT5G56350, AT5G56452, AT5G56747, AT5G56865, AT5G56880, AT5G56960, AT5G56975, AT5G57000, AT5G57120, AT5G57230, AT5G57340, AT5G57480, AT5G57535, AT5G57710, AT5G57785, AT5G57820, AT5G57890, AT5G57970, AT5G58150, AT5G58280, AT5G58610, AT5G58720, AT5G58740, AT5G58880, AT5G59070,
AT5G59170, AT5G59190, AT5G59210, AT5G59260, AT5G59330, AT5G59360, AT5G59410, AT5G59450, AT5G59500, AT5G59540, AT5G59680, AT5G59790, AT5G59990, AT5G60010, AT5G60150, AT5G60250, AT5G60310, AT5G60320, AT5G60530, AT5G60548, AT5G60580, AT5G60615, AT5G60680, AT5G60700, AT5G60710,
AT5G60750, AT5G60980, AT5G61350, AT5G61390, AT5G61470, AT5G61560, AT5G61880, AT5G61890, AT5G62260, AT5G62350, AT5G62420, AT5G62460, AT5G62610, AT5G62720, AT5G62750, AT5G62760, AT5G62970, AT5G63168, AT5G63200, AT5G63370, AT5G63500, AT5G64090, AT5G64100, AT5G64120, AT5G64541,
AT5G64550, AT5G64552, AT5G64830, AT5G64850, AT5G64880, AT5G64950, AT5G65130, AT5G65166, AT5G65170, AT5G65180, AT5G65305, AT5G65320, AT5G65370, AT5G65380, AT5G65490, AT5G65500, AT5G65920, AT5G66090, AT5G66310, AT5G66340, AT5G66390, AT5G66420, AT5G66490, AT5G66580, AT5G66590,
AT5G66600, AT5G66675, AT5G66790, AT5G66800, AT5G67020, AT5G67140, AT5G67340, AT5G67350, AT5G67410, AT5G67411, AT5G67430, AT5G67510, AT5G67540, AT5G67630, AT5MAT, ATAUX2-11, ATB' GAMMA, ATBCAT-5, ATBFRUCT1, ATCRT1, ATCSLA09, ATFP8, ATG2, ATG8H, ATGP4,
ATHAL3B, ATHM2, ATI1, ATL15, ATL2, ATL5, ATM, ATM2, ATMAP65-6, ATMDAR2, ATMND1, AtMYB103, ATN1, ATNTH1, ATPMEPCRC, ATR1, ATR2, ATRER1C1, ATRX, ATS1, ATSAC1B, ATSYTF, ATTPPA, AUX1, AZG1,
AZG2, B120, BAG2, BAG3, BAK1, BAM1, BAM7, BAP2, BARS1, BAT1, BBX28, BCA4, BEE3, BEH2, BETA-VPE, BGAL1, BGAL3, BGLU17, BGLU24, BGLU27, BGLU31, BGLU33, BGLU46, BIA1, BIG,
BIGYIN, BIN2, BIP2, BLH11, BNQ2, BOP1, BOP2, BOU, BPC7, BPEp, BRG1, BRS1, BRU6, BS1, BSK2, BSK3, BSK5, BSK7, BSK9, BSL1, BSU1, BT2, BXL2, BXL3, bZIP2,
BZIP28, bZIP3, BZIP53, bZIP58, BZO1, c-NAD-MDH1, CAD1, CAF1b, CAL, CAM3, CAM6, CAM9, CAMBP25, CAMS1, Cand3, Cand6, CARA, CARB, CAS1, CAT1, CAT4, CAX2, CAX4, CAX5, CB5-C,
CB5-E, CBL1, CBL5, CBL7, CBL9, CBP60G, CCOAMT, CCP3, CCR1, CCR2, CCR4, CCX4, CDS2, CEF, CER3, CER7, CER9, CERK1, CES101, CESA4, CEV1, CGLD27, CHI, CHIA, ChiC,
CHR34, CHX16, CHX17, CHX9, CID5, CID9, CINV1, CINV2, CIP1, CIP4.1, CIPK12, CIPK21, CK1, CKI1, ckl10, ckl12, ckl4, CKX4, CKX6, CKX7, CLA1, CLC2, CLE1, CLE12, CLE14,
CLE17, CLE27, CLE6, CLL1, CLPP4, CLT1, CLT2, CLV1, CML43, CMPG1, CMPG2, CMT1, CNBT1, CNGC17, CNGC3, CNGC8, CNI1, CNX5, COBL7, COPT6, COW1, COX19-2, COX6B, CP1, CPC,
CPD, CPFTSY, CPK21, CPK27, CPK29, CPK31, CPK32, CPK5, CPK9, CPSRP54, cPT1, CPZ, CR4, CRCK1, CRCK3, CRF11, CRF2, CRK10, CRK11, CRK13, CRK14, CRK15, CRK2, CRK23, CRK24,
CRK26, CRK27, CRK3, CRK31, CRK34, CRK41, CRK5, CRK6, CRL2, CSD1, CSLA02, CSLA11, CSLB01, CSLC6, CSLD2, CSLD5, CSN5A, CSN6B, CST, CSTF64, CTEXP, CUC2, CW9, CWINV2, CWINV5,
CYCA2;3, CYCD2;1, CYCD3;3, CYCD4;1, CYCD4;2, CYCD6;1, CYCT1;3, CYP38, CYP702A7P, CYP705A1, CYP705A12, CYP705A13, CYP705A2, CYP705A20, CYP705A24, CYP705A33, CYP705A5, CYP705A6, CYP705A8, CYP706A7, CYP707A1, CYP707A3, CYP708A1, CYP71, CYP710A3,
CYP716A2, CYP71A12, CYP71B21, CYP71B24, CYP71B3, CYP71B34, CYP71B7, CYP72A7, CYP735A2, CYP78A5, CYP78A6, CYP78A7, CYP78A8, CYP78A9, CYP81D3, CYP81D5, CYP81D7, CYP81D8, CYP81F3, CYP81K2, CYP82C2, CYP82C3, CYP82C4, CYP82F1, CYP83A1,
CYP83B1, CYP84A4, CYP86A2, CYP86A7, CYP86A8, CYP89A2, CYP96A1, CYP96A13, CYP96A4, CYSC1, CYT1, D27, DABB1, DAF1, DAR3, DCP2, DCP5-L, DD18, DEL1, DELTA-OAT, DET3, DFL1, DGAT2, DGK2, DIN10,
DIN2, DIN9, DIS2, DL1, DL1C, DLAH, DML2, DMP1, DMR6, DMT2, DOF1, DOF4.5, DPA4, DR4, DRB5, DREB2C, DRIP1, DSEL, DSPTP1, DSS1(I), DWF1, DWF4, E2F3, ECA2, ECA3,
EDA21, EDA3, EDA31, EDA36, EDA39, EDA40, EDA8, EDS5, EER4, EFE, EHD2, EIF3B-2, EIL3, EIN2, ELF4-L1, ELF4-L4, ELF5A-3, ELIP1, ELIP2, EMB1290, EMB1303, emb1345, emb1513, emb1967, EMB2271,
EMB2729, emb2739, EMB2744, emb2746, EMB2766, EMB2768, EMB2769, EMB2773, EMB2816, EMB3114, EMB3137, EMB3142, EMB975, EMS1, ENGase85A, ENODL16, ENODL18, ENODL6, ENP, EP1, EP3, EPC1, EPF1, ERD5, ERF-1,
ERF14, ERF53, ERF9, ERG28, ERL1, ERO1, ERO2, ERS, ERS1, ESC, ESK1, ESP, ESP4, ETC1, ETG1, ETP1, ETT, EXLA3, EXO70B1, EXO70C2, EXO70E1, EXO70E2, EXO70F1, EXO70H1, EXO70H2,
EXO70H7, EXPA14, EXPA15, EXPA23, EXPA25, EXPA4, EXPA9, EXT4, F8H, FACE2, FAH1, FANCM, FAR1, FAS2, FASS, FBD1, FBH1, FBH2, FBW2, FC2, FCLY, FD3, FDM1, FDM4, FER,
FEY, FEZ, FH4, Fh5, FH8, FIO1, FKD1, FKF1, FLA1, FLA18, FLDH, FLS4, FMO GS-OX1, FMO GS-OX3, FP3, FQR1, FRK1, FRO2, FRO5, FRS4, FRU, FRUCT5, FT, FTIP1, FTSH8,
FUS12, FUS3, G-TMT, G18F, G6PD2, G6PD6, GA20OX3, GA2OX4, GA2OX5, GA2OX6, GA2OX7, GA2OX8, GAD, GAD2, GAD4, GAE1, GAE6, GalAK, GAMMA-TIP, GAPA-2, GAPCP-2, GASA1, GASA4, GASA5, GATA1,
GATA13, GATA16, GATA3, GATA5, GATA6, GATL10, GATL3, GATL4, GATL5, GAUT6, GBF3, GBF6, GCP4, GCS1, GDH1, GDI1, GDU5, GEA6, GER1, GER2, GFA2, GGPS4, GGT1, GH3.17, GH9B16,
GH9B17, GH9B8, GH9C3, GID1B, GID1C, GIL1, GL3, GLIP4, GLIP5, GLL22, GLP5, GLP8, GLR2.1, GLR2.5, GLR3.3, GLR5, GNC, GolS2, GPAT1, GPAT3, GPAT6, GR-RBP5, GRF3, GRF4, GRF6,
GRF7, GRH1, GRI, GRIK2, GRL, GRP14, GRP19, GRP2, GRP2B, GRP3S, GRXC2, GS2, GSA1, GSA2, GSO1, GSR 1, GSR2, GSTF7, GSTU10, GSTU15, GSTU18, GSTU27, GSTU3, GSTU8, GSTZ1,
GT18, GTB1, GTC2, GTE2, GTR2, GulLO2, GulLO3, GUS1, GXM3, GYRB2, HA2, HA4, HA5, HA7, HAC4, HAE, HAI1, HAOX1, HAT14, HAT2, HAT22, HAT3, HB-1, HB-2, HB-3,
HB-7, HB16, HB17, HB18, HB24, HB25, HB26, HB30, HB4, HBP5, HCF101, HCF152, HCF164, HDA18, HDG1, HDG11, HDG3, HDH, HEMA2, HEMA3, hemb2, HGO, HIT3, HK2, HK5,
HLECRK, HMA2, HMA5, HMG2, HMGB2, HMGB5, HMGS, HMT3, HO4, HOG1, Hop1, HR3, HRB1, HRS1, HS1, HSFB3, HSFB4, HSI2, HSK, HSL1, HSP23.6-MITO, HST, HTA11, HVA22J, HWI1,
HXK2, I-2, IAA10, IAA14, IAA2, IAA28, IAA30, IAA7, IAA8, IAMT1, IAR1, IAR4, IBM1, ICE1, ICK1, ICK3, IDD1, IDD12, IDL1, IDL2, IGMT2, IGMT3, IGMT4, IIL1, ILL3,
ILR3, IMPA-1, IMPA-5, INT4, iPGAM2, IPP2, IPS1, IPT1, IPT5, IPT7, IQD1, IQD18, IQD19, IQD22, IQD24, IQD25, IQD26, IQD6, IRT1, IRX1, IRX12, IWS1, J3, JAL31, JAL34,
JAR1, JAZ10, JAZ6, JRG21, KAN2, KAN3, KAT3, KCR2, KCS1, KCS12, KCS5, KCS8, KEA1, KEA6, Kin3, KIPK, KRP6, KT1, KTI1, KU70, KUP6, KUP7, LAC10, LAC11, LAC12,
LAC17, LAC5, LACS1, LACS3, LACS4, LAF3, LAP1, LBD1, LBD11, LBD15, LBD19, LBD25, LBD26, LBD5, LBD9, LCBK2, LCR12, LCR16, LCR17, LCR24, LCR27, LCR29, LCR34, LCR36, LCR37,
LCR38, LCR39, LCR43, LCR47, LCR5, LCR59, LCR6, LCR60, LCR61, LCR67, LCR84, LDOX, LEA7, LECRKA4.1, LECRKA4.3, LEJ1, LGT8, LGT9, LHT1, LHT7, LIG1, LigB, LINC4, LNG1, LOB,
LOG1, LOG3, LOG4, LOG5, LOG6, LOG7, LOL2, LON1, LOV1, LOX1, LOX2, LOX3, LOX4, LOX5, LPA1, LPPepsilon1, LPPepsilon2, LPR1, LPR2, LSF1, LSH4, LSM6A, LSU2, LSU4, LTI65,
LTI78, LUH, LUL3, LUL4, LUT2, LYK4, LYK5, LYM2, LZF1, MAA3, MAF1, MAKR1, MAKR5, MAMI, MAML-4, MAP18, MAP1B, MAP70-2, MAP70-3, MAP70-4, MAPKKK13, MAPKKK14, MAPKKK15, MAPKKK5, MAX2,
MBD3, MC2, MCM2, MED10A, MED6, MEE23, MEE39, MEF3, MEK1, MES14, MES15, MET1, MET18, MGH3, MGP, MGP3, MGT5, MIM, MIPS1, MIR160a, MIR160b, MIR165a, MIR166a, MIR166e, MIR168b,
MIR172c, MIR173, MIR397a, MIR426, MIR472, MIR778, MIR779, MIR780, MIR827, MIR829, MIR842, MIR845a, MIR862, MIR863, MIR869, MKK2, MKP1, MKS1, ML5, MLO12, MLO3, MLO6, MMD1, MMP, MOM,
MOR1, MOS7, MPK15, MPK17, MPK2, MPK3, MPK5, MRN1, MRPL11, MS2, MS3, MSH1, MSL9, MT1A, MT1B, MTHFR1, MTHFR2, MTM1, MTM2, MTPA2, MUB4, MUM2, MUR4, MVD1, MYB1,
MYB10, MYB104, MYB105, MYB107, MYB108, MYB11, MYB116, MYB120, MYB122, MYB2, MYB21, MYB23, MYB25, MYB27, MYB29, MYB30, MYB34, MYB39, MYB4, MYB41, MYB46, MYB47, MYB51, MYB57, MYB61,
MYB63, MYB64, MYB66, MYB67, MYB68, MYB70, MYB73, MYB76, MYB78, MYB84, MYB86, MYB87, MYB92, MYB96, MYB98, MYB99, MYBL2, MYBR1, NAC001, NAC032, NAC038, NAC044, NAC046, NAC052, NAC053,
NAC071, NAC075, NAC086, NAC090, NAC094, NAC1, NAC2, NAD-ME2, NADK1, NADP-ME3, NAK, NAKR2, NAP1;3, NAS1, NAS2, NBR1, NCED2, NCED3, NCED5, NDL2, NDPK1, NDT1, NEK5, NF-YA10, NF-YB1,
NGA1, NGA3, NHL25, NHL3, NHO1, NIA1, NiaP, NIG, NIMIN1, NIP3;1, NIP4;1, NIP4;2, NLA, NodGS, NOP56, NP1, NPC1, NPC5, NPR4, NPY5, NRPB10, NRPB12, NRPB2, NRPB3, NRPB4,
NRPD2B, NRPD7, NRT1:2, NRT2.6, NRT2:1, NS1, NSH5, NSI, NSL1, NST-K1, NTMC2T4, NTRC, NUB, NUDT20, NUDT8, NUDX19, NUDX25, OASA1, OASA2, OBE1, OBE2, OBP2, OBP4, OCT2, OCT6,
OEP7, OFP13, OFP17, OFP18, OGG1, OPCL1, OPR3, OPT1, OPT4, OPT7, OPT8, OPT9, ORA59, ORC1B, ORP2A, ORP3C, ORP4A, OSB3, OVA6, OWL1, OZS1, P4H2, P4H5, P5CS1, P5CS2,
PA200, PAB2, PAB3, PAKRP1, PAO3, PAP1, PAP14, PAP3, PAP5, PAP9, PAPS2, PAT1, PBL1, PBP1, PBS2, PC-MYB1, PCAP1, PCK2, PDE337, PDF2, PDK, PDLP2, pEARLI4, PEN1, PEN2,
PEN3, PEP7, PEPKR1, PEPKR2, PEPR1, PER4, PERK10, PERK11, PERK2, PERK6, PERK9, PES2, PEX11A, PEX11D, PFA-DSP2, PFD3, PFI, PG2, PGAZAT, PGIP1, PGL1, PGP1, PH1, PHS1, PHT1;3,
PHT1;4, PHT1;8, PHT1;9, PHYE, PHYLLO, PID, PIN6, PIP5K9, PIRL1, PIRL2, PIRL6, PIRL8, PIT1, PKR2, PLC1, PLC8, PLL2, PLL3, PLL4, PME3, PME61, PMEAMT, PMEPCRF, PMSR2, PMT1,
PMT5, PnsL4, POLA2, Pol{lambda}, POR C, PP2-A13, PP2-A3, PP2-A5, PP2-A7, PP2-B13, PP2-B14, PP2-B5, PP2-B6, PP2C5, PP2C52, PPI2, PPOX, PPX2, PRA1.B6, PRA1.G2, PRE1, PRE5, PREP1, PROPEP2, PROPEP3,
PRORP3, PROT1, PROT2, PRP39, PRP40A, PRR5, PRS3, PRX52, PRXCA, PSAD-1, PSAD-2, PSAL, PSAT1, PSB29, PSD1, PSD2, PSF1, PSK1, PSK3, PSK4, PSK6, PSRP3/1, PSY1, PSY1R, PTAC12,
PTAC18, PTB1, PTF1, PTI1-4, PTR2, PTR3, PTR4, PUB12, PUB14, PUB18, PUB22, PUB23, PUB24, PUB26, PUB29, PUB54, PUCHI, PUM13, PUP1, PUP18, PUP7, PUP8, PUR ALPHA-1, PUX4, PYD1,
PYD2, QRT2, QSOX1, QWRF2, RABA1b, RABA1e, RABA2c, RABA2D, RABA6b, RABB1a, RABC2b, RABG3d, RAD54, RAD9, RALFL21, RALFL30, RALFL32, RAN1, RAN4, RAP2.10, Rap2.6L, RAP2.7, RAPTOR2, RAV2, RBCS1A,
RBOHD, RBP31, RBP47C, RBP47C', RCD1, RD19, RD22, RD28, REM22, REV3, RFC3, RGA1, RGD3, RGF8, RGL2, RGLG2, RGLG4, RGP1, RGP3, RGS1, RGTA2, RGXT2, RGXT3, RHF1A, RHM3,
RHS19, RHS8, RIF10, RIN13, RIN3, RIN4, RIP4, RIPK, RK1, RK3, RKD3, RKD4, RKF1, RKL1, RL2, RLP11, RLP13, RLP15, RLP19, RLP2, RLP20, RLP23, RLP30, RLP32, RLP33,
RLP35, RLP36, RLP38, RLP4, RLP46, RLP5, RLP52, RLP53, RLP6, RLP7, RLP9, RMA2, RMR1, RNR1, ROPGEF1, ROPGEF11, ROPGEF6, ROT3, ROXY2, RPL23AA, RPL23AB, RPL24A, RPM1, RPN1A, RPP5,
RPP8, RPS15, RPS2, RPS4, RPS5, RPS6, RPSAb, RPT2a, RR19, RR2, RR21, RR24, RR3, RRA3, RRS1, RRTF1, RS2Z32, RS3, RS41, RSW10, RSY3, RTFL11, RTFL12, RTFL2, RTFL4,
RTFL8, RTL1, RTL2, RTV1, RUP2, RWP1, S6K2, SAC52, SAE1A, SAE2, SAG20, SAG21, SAG24, SAMC1, SAP, SAP10, SAP5, SAUR21, SAUR36, SAUR9, SBT4.12, SBT5.4, SCA3, SCE1, SCL13,
SCL8, scpl18, SCPL19, scpl20, scpl21, scpl28, scpl30, scpl50, SCR, SCRL21, SCRL26, SCRL9, SD2-5, SDE5, SDG16, SDH1-2, SDR3, SDR5, SEC, SEC14, SEC1B, SEC8, SEF, SERK5, SERPIN1,
SFC, SGT, SGT1A, SHN2, SHP1, SHS1, SHV3, SIEL, SIP1, SIP1A, SIP2;1, SK 11, SK18, SK32, SKIP16, SKIP2, sks11, sks4, SKS6, sks7, sks8, sks9, SLY2, SMAP1, SMT2,
SNAP33, SNL4, SNRK2.3, SOBIR1, SOFL1, SOL1, SOS2, SPA3, SPDS3, SPHK2, SPL1, SPL12, SPL14, SPL5, SPPA, SPPL5, SPS1F, SPS2, SPT, SPT42, SQD2, SRF2, SRO1, SRO2, SRO5,
SS3, SSL3, STN7, STOP1, STP1, STT3A, STY17, STZ, SUB1, SUC2, SULTR1;2, SULTR2;1, SULTR3;1, SULTR3;5, SULTR4;1, SUP, SURF1, SUVH3, SUVR1, SUVR2, SWEET11, SWEET12, SWEET2, SWEET3, SWEET7,
SWI3C, SYN2, SYP111, SYP112, SYP121, SYP122, SYP125, SYP32, SYP43, SYP73, SZF1, TAF6B, TAG1, TAP46, TAS1C, TAS3, TBL15, TBL24, TBL28, TBL32, TBL5, TBL7, TBL8, TBP1, TCH4,
TCP20, TCX2, TEJ, TEL2, TEM1, TERT, TET12, TET13, TET14, TFIIS, TFL1, TGG1, TH7, TH9, THE1, THH1, THO7, THY-2, TI1, Tic32-IVa, TIF3H1, TIFY8, TIM8, TIP1;3, TIP4;1,
TIR1, TKI1, TLP1, TLP11, TLP7, TMKL1, TMO6, TOC64-III, TOM3, TOP1BETA, TOPP1, TPC1, TPK1, TPP, TPPB, TPPD, TPPH, TPPJ, TPR10, TPS04, TPS8, TPST, TRE1, TRI, TRM14,
TRM21, TRM23, TRM3, TRM8, TRN2, TRX2, TRY, TSD2, TT10, TT2, TTA1, TTL3, TTL4, TUA6, TUB2, TZP, U2.5, UAP56a, UBA 2, UBC20, UBC33, UBC4, UBP11, UBP1B, UBP20,
UBP21, UCC2, UCNL, UCP5, UGD2, UGE3, UGP1, UGT71D1, UGT72E1, UGT72E3, UGT76B1, UGT87A2, ULP1A, UMAMIT13, UMAMIT24, UMAMIT31, UPI, UPS3, UPS5, URED, USPL1, UTR2, UVH3, UVR8, VAMP725,
VAMP727, VCL1, VEL1, VGDH1, VGT1, VHA-A, VHA-E3, VIK, VIP4, VMA10, VPS26A, VPS37-1, VRN1, VSR5, VSR6, VSR7, VTC5, WAG1, WAG2, WAK2, WAKL10, WAKL2, WAKL4, WAKL5, WAKL6,
WAT1, WAVH2, WCRKC1, WIH2, WIH3, WNK2, WOL, WOX1, WOX11, WOX14, WOX4, WR3, WRKY11, WRKY15, WRKY17, WRKY18, WRKY19, WRKY22, WRKY23, WRKY26, WRKY27, WRKY28, WRKY29, WRKY3, WRKY30,
WRKY33, WRKY35, WRKY40, WRKY41, WRKY42, WRKY47, WRKY48, WRKY49, WRKY50, WRKY51, WRKY53, WRKY58, WRKY60, WRKY62, WRKY7, WRKY71, WRKY72, WRKY8, WTF9, XBAT31, XBAT34, XF1, XGD1, XIH, XLG2,
XLG3, XND1, XPO1B, XRCC4, XT2, XTH18, XTH2, XTH20, XTH30, XYL1, XYP2, YDA, YLS5, YLS7, YLS9, YSL3, YUC3, YUC5, YUC8, ZAC, ZAR1, ZAT11, ZAT6, ZF1, ZF14,
ZF2, ZFHD1, ZFN1, ZFN2, ZFP8, ZIP5, ZIP7, ZIP9, ZPR1, ZPR4, ZW18, ZWI
